Set: MP_ABNORMAL_INNATE_IMMUNITY
Species: Mus musculus
Database: MSigDB 2026.2.Mm, Mammalian Phenotype Ontology
Description: anomaly in the function of the early phase of the response to infection; normally, it is present at all times, does not increase with exposure to specific pathogens, and does not discriminate between pathogens
Exact source: MP:0002419

Members (661):
1700016L21Rik, Abca1, Abcg1, Abhd16a, Abraxas2, Acod1, Acp5, Acsl6, Adcyap1, Adgre1, Adora2b, Adora3, Adrb2, Ahr, Aim2, Akr1a1, Alox5, Alox5ap, Angptl2, Ano5, Anpep, Anxa1, Apba3, Aqp4, Arg1,
Arhgap15, Arhgap25, Arhgef1, Arhgef2, Asxl1, Atf2, Atg16l1, Atg9a, Atm, Atp6v1h, Atp7b, B3gnt2, B4galt1, Bag4, Bcl2a1a, Bcl3, Bcr, Birc3, Bloc1s3, Bloc1s6, Bmal1, Brcc3, Bsg, Btbd8, Btk,
C1qtnf6, C3, C3ar1, C5ar1, C9, C9orf72, Cacna2d3, Camk2g, Capg, Card11, Card9, Casp3, Casp4, Cav1, Ccbe1, Ccl2, Ccl3, Ccn3, Ccr1, Ccr2, Ccr5, Ccr6, Cd14, Cd163, Cd177,
Cd200, Cd200r1, Cd209b, Cd226, Cd244a, Cd247, Cd28, Cd36, Cd44, Cd47, Cd55, Cd59a, Cd68, Cd69, Cd81, Cd82, Cd93, Cd96, Cdh5, Cdkn1a, Cebpb, Cebpe, Cebpg, Cfb, Cfd,
Cfh, Cfhr1, Cfi, Cfp, Cgas, Chi3l1, Ciita, Clcn2, Clcn3, Clcn7, Clec12a, Clec4e, Clec4f, Clec4n, Clec7a, Clic4, Cln3, Clnk, Cmklr1, Cnmd, Cnn2, Cnpy3, Cnr2, Coa3, Col1a1,
Colec11, Coro1a, Cox14, Cpb2, Cpn1, Creb3l3, Crp, Cry2, Csf1, Csf2, Csf2ra, Csf3, Csf3r, Cspg4, Ctnnb1, Ctsc, Ctsk, Ctsl, Cttn, Cuedc2, Cx3cr1, Cxcl5, Cxcr2, Cxcr3, Cxcr4,
Cyba, Cybb, Cyp4v3, Dcstamp, Ddit3, Ddx46, Dgkz, Dock10, Dock11, Dock2, Dock3, Dtnbp1, Dusp1, Dusp11, Dusp2, Dusp4, Edil3, Egr1, Eif2ak4, Eif2b5, Elane, Elf4, Entpd1, Ero1a, Esr1,
Ets1, F3, Fads2, Fam3d, Fam76b, Farp2, Fas, Fasl, Fastk, Fblim1, Fcer1g, Fcer2a, Fcgr1, Fcgr3, Fcna, Fes, Ffar2, Fga, Fgfr3, Fgg, Flot1, Flt1, Flt3, Fos, Fosl2,
Foxo6, Foxq1, Fpr1, Fpr2, Fut7, Fyn, G6pc3, Gab3, Gadd45g, Galc, Gbp2b, Gbp5, Gfi1, Git2, Gja1, Gkn2, Glb1, Gm36723, Gnai2, Gnptab, Gpr101, Gpr132, Gpr21, Gpr55, Gpr65,
Gpr68, Grk6, Grn, Gsdmd, Gsn, Gulp1, Gzmb, H2-Aa, H2-M3, Hcfc2, Hck, Hcst, Hgsnat, Hivep3, Hmgxb4, Hnrnpd, Hps1, Hrg, Hspb1, Hvcn1, Icam1, Icos, Ido1, Idua, Ier3,
Ifih1, Ifnar1, Ifnar2, Ifnb1, Ifng, Ifngr1, Ighg2c, Ighm, Ikzf1, Il10, Il12a, Il12b, Il12rb2, Il13, Il13ra2, Il15, Il15ra, Il17b, Il17ra, Il18, Il18bp, Il18r1, Il1b, Il1r1, Il1r2,
Il1rl2, Il1rn, Il2, Il21r, Il23a, Il2rg, Il31ra, Il33, Il36g, Il4ra, Il6, Il6ra, Il6st, Inpp5d, Irak2, Irak3, Irak4, Irf1, Irs1, Itga4, Itgad, Itgal, Itgam, Itgb2, Itgb3,
Itln1, Jchain, Jdp2, Jmjd6, Kcnk13, Kctd9, Kit, Klra1, Klrb1b, Klre1, Klrk1, Kmt2e, Lacc1, Lag3, Lbp, Lcp1, Lcp2, Lep, Lgals3, Lgmn, Lif, Limd1, Litaf, Lmbr1l, Lrba,
Lrrk1, Lsp1, Lta, Ltb4r1, Ltbr, Ly96, Lyn, Lyst, Man2c1, Map3k8, Mapkapk2, Marcksl1, Marco, Masp1, Masp2, Matr3, Mavs, Mcam, Mcoln1, Mcoln2, Mdk, Mefv, Mex3b, Mfge8, Mfsd2a,
Mir146, Mir223, Mir27a, Mir33, Mir511, Mitf, Mlkl, Mmd, Mmp12, Mmp14, Mmp25, Mmp28, Mmp7, Mmp9, Morrbid, Mpo, Mpp1, Mpz, Mrc1, Ms4a4a, Ms4a7, Msr1, Mst1, Mst1r, Mtdh,
Muc5b, Myc, Myd88, Myo1f, Myo9b, N4bp1, Naxd, Nbr1, Nceh1, Ncf1, Ncf4, Nckap1l, Ncr1, Ndrg2, Neil3, Nek7, Nfe2l2, Nfil3, Nfkb1, Nfkbia, Nfkbid, Ninj1, Nlrc4, Nlrp12, Nlrp1a,
Nlrp1b, Nlrp3, Nlrx1, Nod1, Nod2, Nos1, Nos2, Nos3, Npc1, Npc2, Npffr2, Npr1, Npy1r, Nr1h2, Nup98, Oca2, Olah, Orai2, Otud1, Otud6a, P2rx4, P2rx7, P2ry6, Padi4, Parp1,
Pcare, Pctp, Pde4b, Pde4d, Peli2, Peli3, Pgam5, Pgap3, Pglyrp1, Pglyrp2, Phex, Pi4ka, Pik3cd, Pik3cg, Pik3r5, Pik3r6, Pilra, Pla2g10, Pla2g15, Pla2g4a, Pla2g5, Plac8, Plat, Plau, Plaur,
Plcg2, Pld2, Plec, Plekhm1, Plekho2, Plg, Plgrkt, Pmepa1, Pon2, Ppp3cb, Ppt1, Pram1, Prcd, Prdx1, Prelp, Prex1, Prf1, Prkcd, Prkce, Prkdc, Proc, Prph2, Prtn3, Psap, Pten,
Ptgdr, Ptger2, Ptger4, Ptges, Ptgs2, Ptk2b, Ptn, Ptpn6, Ptprc, Ptpre, Ptx3, Pycard, Qprt, Rab20, Rab27a, Rac2, Rag1, Rag2, Rap1a, Rasa4, Rasgrp2, Rasgrp4, Rc3h2, Rel, Relb,
Retnla, Rfx5, Rhbdd3, Rhbdf2, Ripk2, Rnase2a, Rnaseh2a, Rnf128, Rnf144a, Rnf19b, Rock1, Rora, Rsph9, Rtl9, Rubcn, S100a4, S100a9, S1pr5, Saa3, Sarm1, Sbno2, Scarf1, Scgb1a1, Sectm1a, Sele,
Selenok, Sell, Selp, Selplg, Serpinb1a, Serpine2, Sertad2, Setd4, Sftpd, Sgms2, Sh2d1a, Sh2d1b1, Sh2d1b2, Sh3bp2, Sh3pxd2b, Siglec1, Siglece, Sirpa, Slamf1, Slamf6, Slamf7, Slamf8, Slc29a3, Slc2a6, Slc30a2,
Slc37a2, Slc37a4, Slc40a1, Slc48a1, Slc4a2, Slc7a11, Slfn9, Slpi, Smad3, Snrnp40, Snx10, Snx8, Socs1, Socs2, Spic, Spp1, Sqstm1, Srr, Ss18l1, Sstr4, St3gal6, St6gal1, Stat1, Stat3, Stat4,
Stat5a, Stat5b, Stat6, Sting1, Stk24, Stx11, Suco, Susd4, Syk, Tank, Tap2, Tapbp, Tax1bp1, Tbk1, Tbp, Tbx21, Tcirg1, Tff2, Tfpi, Tgfb2, Tgm2, Thra, Thrb, Tia1, Ticam1,
Timd4, Tirap, Tlr1, Tlr12, Tlr2, Tlr3, Tlr4, Tlr5, Tlr6, Tlr7, Tlr9, Tm4sf19, Tmem106a, Tmem178, Tmem268, Tnf, Tnfaip3, Tnfaip8l2, Tnfrsf10b, Tnfrsf11a, Tnfrsf11b, Tnfrsf1a, Tnfsf10, Tnip1, Tnip2,
Tob2, Tpsb2, Traf3ip2, Traf6, Trem2, Trim35, Trim40, Trim41, Trim8, Trpm2, Trpv2, Txnip, Tyk2, Tyrobp, Ube2n, Ube2s, Ucp2, Unc13d, Unc93b1, Usp15, Vav1, Vdr, Vps54, Vsig4, Was,
Wdr1, Wwox, Xaf1, Xpa, Yod1, Ythdf3, Zcchc3, Zfp36, Zfp467, Znfx1, Zup1
